Set: BICR31
Species: Homo sapiens
Database: Harmonizome dataset Sanger Dependency Map Cancer Cell Line Proteomics
Description: cell line derived from upper_aerodigestive_tract (Cancer Cell Line Encyclopedia)
Link: https://cellmodelpassports.sanger.ac.uk/passports/SIDM00078
Set type: cell line
Association: gene-cell line associations by differential expression of genes across cell lines
Measurement: protein expression by mass spectrometry

Higher abundance (98):
AACS, ACADS, ADSL, AHCYL2, AKAP9, ALAD, AP2A2, AURKB, BUD13, BUD31, C11orf98, CCND1, CDK4, CDKAL1, COPS7A, CWC22, DAB2, DCAKD, DCLK1, DDX5, DYNLL1P7, EFL1, EIF2B4, ENO2, EPS8,
ERBB2, FANCI, GALK1, HEATR3, HEXIM1, HNRNPLL, LAMTOR5, LARP4, LARP7, LGMN, LOC105372503, LOC105373271, MAD2L1, MDN1, MTAP, MTHFD1L, MYBBP1A, NDUFA13, NDUFA8, NEMF, NISCH, NMT1, NOP58, NPTN, NSDHL,
NSF, NT5C, NT5C3B, NUP133, NVL, NXF1, ORC1, PDCL3, PEX1, PLCD3, PLD2, PPFIBP1, PPID, PPP1R12A, PPP3CA, PRPSAP1, PTAR1, PTBP2, PTGR3, PTRH2, RANGRF, RBM19, RBM34, RBPJ, RPL13A,
RPL18, RPL26, RPP38, RPS10P5, RPS11, RPS13, RSL1D1, S100A4, SCAF11, SCAMP1, SLC16A1, SLC25A4, SMYD5, SPATA20, SPEN, STK3, TAGLN3, TARDBP, TRIOBP, TTN, UAP1L1, UBAP2, UBQLN2

Lower abundance (96):
- RALA (RAS like proto-oncogene A)
- NCOA7 (nuclear receptor coactivator 7)
- ARAP1 (ArfGAP with RhoGAP domain, ankyrin repeat and PH domain 1)
- SRSF4 (serine and arginine rich splicing factor 4)
- LOC105371745
- GSDMD (gasdermin D)
- GTF3C4 (general transcription factor IIIC subunit 4)
- XRCC6 (X-ray repair cross complementing 6)
- CTSD (cathepsin D)
- SRP14 (signal recognition particle 14)
- ECH1 (enoyl-CoA hydratase 1)
- B2M (beta-2-microglobulin)
- GRSF1 (G-rich RNA sequence binding factor 1)
- TMX1 (thioredoxin related transmembrane protein 1)
- KIAA0319L (KIAA0319 like)
- MIF (macrophage migration inhibitory factor)
- DDX17 (DEAD-box helicase 17)
- HNRNPH3 (heterogeneous nuclear ribonucleoprotein H3)
- MIPEP (mitochondrial intermediate peptidase)
- B4GALT1 (beta-1,4-galactosyltransferase 1)
- TBC1D13 (TBC1 domain family member 13)
- DOCK2 (dedicator of cytokinesis 2)
- TPD52 (tumor protein D52)
- TIMM44 (translocase of inner mitochondrial membrane 44)
- STRBP (spermatid perinuclear RNA binding protein)
- ZC3HAV1 (zinc finger CCCH-type containing, antiviral 1)
- PPIF (peptidylprolyl isomerase F)
- KIF13B (kinesin family member 13B)
- SLIRP (SRA stem-loop interacting RNA binding protein)
- CCAR2 (cell cycle and apoptosis regulator 2)
- CNOT4 (CCR4-NOT transcription complex subunit 4)
- SRP9 (signal recognition particle 9)
- DTD1 (D-aminoacyl-tRNA deacylase 1)
- UCK2 (uridine-cytidine kinase 2)
- HNRNPA2B1 (heterogeneous nuclear ribonucleoprotein A2/B1)
- DNAJC17 (DnaJ heat shock protein family (Hsp40) member C17)
- ESYT1 (extended synaptotagmin 1)
- HSPB1 (heat shock protein family B (small) member 1)
- TNC (tenascin C)
- MVB12A (multivesicular body subunit 12A)
- GID8 (GID complex subunit 8 homolog)
- OPTN (optineurin)
- RABL3 (RAB, member of RAS oncogene family like 3)
- ADAR (adenosine deaminase RNA specific)
- CPSF7 (cleavage and polyadenylation specific factor 7)
- LARS2 (leucyl-tRNA synthetase 2, mitochondrial)
- ILF2 (interleukin enhancer binding factor 2)
- HNRNPUL1 (heterogeneous nuclear ribonucleoprotein U like 1)
- SCP2 (sterol carrier protein 2)
- NME3 (NME/NM23 nucleoside diphosphate kinase 3)
- LRRC57 (leucine rich repeat containing 57)
- HINT2 (histidine triad nucleotide binding protein 2)
- NF2 (NF2, moesin-ezrin-radixin like (MERLIN) tumor suppressor)
- B4GAT1 (beta-1,4-glucuronyltransferase 1)
- ECI1 (enoyl-CoA delta isomerase 1)
- COX4I1 (cytochrome c oxidase subunit 4I1)
- BRCA2 (BRCA2 DNA repair associated)
- LDHB (lactate dehydrogenase B)
- TUSC2 (tumor suppressor 2, mitochondrial calcium regulator)
- ILF3 (interleukin enhancer binding factor 3)
- LIMD2 (LIM domain containing 2)
- HSDL2 (hydroxysteroid dehydrogenase like 2)
- HNRNPC (heterogeneous nuclear ribonucleoprotein C)
- UQCRH (ubiquinol-cytochrome c reductase hinge protein)
- DZIP3 (DAZ interacting zinc finger protein 3)
- EIF2AK2 (eukaryotic translation initiation factor 2 alpha kinase 2)
- LRRC41 (leucine rich repeat containing 41)
- UBE4A (ubiquitination factor E4A)
- XRCC5 (X-ray repair cross complementing 5)
- CTSF (cathepsin F)
- HNRNPR (heterogeneous nuclear ribonucleoprotein R)
- CFAP36 (cilia and flagella associated protein 36)
- GAPDH (glyceraldehyde-3-phosphate dehydrogenase)
- TBL1XR1 (TBL1X/Y related 1)
- LAMP2 (lysosome associated membrane protein 2)
- TM9SF2 (transmembrane 9 superfamily member 2)
- RMDN1 (regulator of microtubule dynamics 1)
- HSD17B10 (hydroxysteroid 17-beta dehydrogenase 10)
- SPRYD7 (SPRY domain containing 7)
- KMT2A (lysine methyltransferase 2A)
- PITHD1 (PITH domain containing 1)
- TUFM (Tu translation elongation factor, mitochondrial)
- HMGCR (3-hydroxy-3-methylglutaryl-CoA reductase)
- RBMX (RNA binding motif protein X-linked)
- CTSC (cathepsin C)
- PSPC1 (paraspeckle component 1)
- RPLP1 (ribosomal protein lateral stalk subunit P1)
- PRKCSH (PRKCSH beta subunit of glucosidase II)
- PLD3 (phospholipase D family member 3)
- ATL1 (atlastin GTPase 1)
- ARMCX3 (armadillo repeat containing X-linked 3)
- LMNB2 (lamin B2)
- MRPS25 (mitochondrial ribosomal protein S25)
- KPNA3 (karyopherin subunit alpha 3)
- LGALS8 (galectin 8)
- HMMR (hyaluronan mediated motility receptor)
